Organism: Rattus norvegicus
Source: Alliance of Genome Resources disease annotations
Evidence codes: IEA electronic annotation

Associated genes (1):
- Flna (filamin A): implicated via orthology, IEA based on FLNA (Hsa)

Disease: X-linked cardiac valvular dysplasia
A heart valve disease characterized by multivalvular dysplasia and regurgitation with more severe phenotypes in hemizygous males compared to heterozygous females that has material basis in mutation in the FLNA gene on chromosome Xq28.
Identifier: DOID:0111765
Synonyms: congenital valvular heart disease; CVD1; CVDPX; Dystrophie valvulaire associee a FLNA; EDS 5; EDS5
Parent terms: is a X-linked monogenic disease; is a Ehlers-Danlos syndrome; is a congenital heart disease; is a Myxoma; is a mitral valve prolapse
